# U4/U6 x U5 tri-snRNP complex (GO:0046540)

Organism: Homo sapiens
Source: miEAA, GO Annotations indirect mature

microRNAs (539):
hsa-let-7a-2-3p, hsa-let-7b-5p, hsa-let-7c-5p, hsa-let-7d-3p, hsa-let-7e-5p, hsa-let-7g-3p, hsa-miR-1-3p, hsa-miR-100-5p, hsa-miR-101-3p, hsa-miR-103a-3p, hsa-miR-106a-5p, hsa-miR-106b-5p, hsa-miR-107, hsa-miR-10a-5p, hsa-miR-10b-5p, hsa-miR-1205, hsa-miR-1206, hsa-miR-122-5p, hsa-miR-1225-3p, hsa-miR-1226-3p, hsa-miR-1229-3p, hsa-miR-1231, hsa-miR-1233-3p, hsa-miR-1233-5p, hsa-miR-124-3p,
hsa-miR-1244, hsa-miR-1247-3p, hsa-miR-1249-5p, hsa-miR-125a-5p, hsa-miR-125b-5p, hsa-miR-1262, hsa-miR-1273h-5p, hsa-miR-128-3p, hsa-miR-1281, hsa-miR-1285-3p, hsa-miR-129-5p, hsa-miR-1295b-3p, hsa-miR-1295b-5p, hsa-miR-1301-3p, hsa-miR-1303, hsa-miR-1304-3p, hsa-miR-1306-5p, hsa-miR-1307-3p, hsa-miR-130a-3p, hsa-miR-130b-3p, hsa-miR-1321, hsa-miR-1343-3p, hsa-miR-137-3p, hsa-miR-138-2-3p, hsa-miR-139-3p,
hsa-miR-140-5p, hsa-miR-142-5p, hsa-miR-143-5p, hsa-miR-146a-5p, hsa-miR-146b-3p, hsa-miR-146b-5p, hsa-miR-148b-3p, hsa-miR-149-3p, hsa-miR-149-5p, hsa-miR-151a-5p, hsa-miR-155-5p, hsa-miR-15a-3p, hsa-miR-15a-5p, hsa-miR-15b-5p, hsa-miR-16-5p, hsa-miR-17-5p, hsa-miR-1827, hsa-miR-183-3p, hsa-miR-183-5p, hsa-miR-186-5p, hsa-miR-18a-3p, hsa-miR-1908-3p, hsa-miR-190a-3p, hsa-miR-1910-3p, hsa-miR-1912-3p,
hsa-miR-1915-3p, hsa-miR-192-5p, hsa-miR-193b-3p, hsa-miR-195-5p, hsa-miR-196a-3p, hsa-miR-196a-5p, hsa-miR-197-3p, hsa-miR-2053, hsa-miR-20a-5p, hsa-miR-20b-5p, hsa-miR-212-5p, hsa-miR-215-5p, hsa-miR-216a-3p, hsa-miR-217-5p, hsa-miR-218-5p, hsa-miR-222-3p, hsa-miR-23a-3p, hsa-miR-23a-5p, hsa-miR-23b-3p, hsa-miR-23b-5p, hsa-miR-24-3p, hsa-miR-2467-3p, hsa-miR-25-3p, hsa-miR-26b-5p, hsa-miR-27a-3p,
hsa-miR-27b-3p, hsa-miR-2861, hsa-miR-296-3p, hsa-miR-301a-3p, hsa-miR-301b-3p, hsa-miR-302a-3p, hsa-miR-302b-3p, hsa-miR-302c-3p, hsa-miR-302d-3p, hsa-miR-302e, hsa-miR-30b-3p, hsa-miR-30b-5p, hsa-miR-30c-1-3p, hsa-miR-30c-2-3p, hsa-miR-30c-5p, hsa-miR-31-5p, hsa-miR-3120-3p, hsa-miR-3122, hsa-miR-3133, hsa-miR-3136-3p, hsa-miR-3147, hsa-miR-3148, hsa-miR-3155a, hsa-miR-3155b, hsa-miR-3158-3p,
hsa-miR-3165, hsa-miR-3173-5p, hsa-miR-3176, hsa-miR-3179, hsa-miR-3183, hsa-miR-3187-5p, hsa-miR-3189-3p, hsa-miR-3190-3p, hsa-miR-3190-5p, hsa-miR-3192-3p, hsa-miR-32-5p, hsa-miR-3202, hsa-miR-320a-3p, hsa-miR-320c, hsa-miR-324-5p, hsa-miR-330-3p, hsa-miR-337-3p, hsa-miR-338-5p, hsa-miR-340-5p, hsa-miR-361-5p, hsa-miR-3612, hsa-miR-3613-3p, hsa-miR-3614-3p, hsa-miR-3622a-5p, hsa-miR-3622b-5p,
hsa-miR-363-3p, hsa-miR-3650, hsa-miR-3665, hsa-miR-3666, hsa-miR-3667-3p, hsa-miR-367-3p, hsa-miR-3672, hsa-miR-3675-3p, hsa-miR-3679-3p, hsa-miR-3681-3p, hsa-miR-3689a-3p, hsa-miR-3689b-3p, hsa-miR-3689c, hsa-miR-3689d, hsa-miR-3691-3p, hsa-miR-3714, hsa-miR-371a-5p, hsa-miR-371b-5p, hsa-miR-372-3p, hsa-miR-372-5p, hsa-miR-373-3p, hsa-miR-373-5p, hsa-miR-374a-5p, hsa-miR-374b-5p, hsa-miR-375-3p,
hsa-miR-376a-3p, hsa-miR-376b-3p, hsa-miR-376c-3p, hsa-miR-377-5p, hsa-miR-381-3p, hsa-miR-383-3p, hsa-miR-3911, hsa-miR-3913-5p, hsa-miR-3922-3p, hsa-miR-3929, hsa-miR-409-3p, hsa-miR-410-3p, hsa-miR-421, hsa-miR-423-3p, hsa-miR-424-3p, hsa-miR-424-5p, hsa-miR-425-5p, hsa-miR-4251, hsa-miR-4252, hsa-miR-4257, hsa-miR-4268, hsa-miR-4269, hsa-miR-4271, hsa-miR-4279, hsa-miR-4284,
hsa-miR-4295, hsa-miR-4297, hsa-miR-4300, hsa-miR-4318, hsa-miR-4319, hsa-miR-4324, hsa-miR-4327, hsa-miR-4328, hsa-miR-4330, hsa-miR-4418, hsa-miR-4422, hsa-miR-4425, hsa-miR-4428, hsa-miR-4432, hsa-miR-4433a-3p, hsa-miR-4433b-3p, hsa-miR-4434, hsa-miR-4438, hsa-miR-4447, hsa-miR-4452, hsa-miR-4455, hsa-miR-4456, hsa-miR-4457, hsa-miR-4466, hsa-miR-4470,
hsa-miR-4472, hsa-miR-4476, hsa-miR-4478, hsa-miR-4481, hsa-miR-4485-5p, hsa-miR-4503, hsa-miR-450a-1-3p, hsa-miR-450b-3p, hsa-miR-4510, hsa-miR-4511, hsa-miR-4516, hsa-miR-4524a-3p, hsa-miR-4525, hsa-miR-4531, hsa-miR-4537, hsa-miR-454-3p, hsa-miR-454-5p, hsa-miR-455-3p, hsa-miR-4633-3p, hsa-miR-4638-5p, hsa-miR-4640-5p, hsa-miR-4643, hsa-miR-4646-5p, hsa-miR-4649-3p, hsa-miR-4659a-5p,
hsa-miR-4659b-5p, hsa-miR-4662a-5p, hsa-miR-4665-3p, hsa-miR-4666a-3p, hsa-miR-4668-5p, hsa-miR-4676-5p, hsa-miR-4677-3p, hsa-miR-4679, hsa-miR-4680-5p, hsa-miR-4681, hsa-miR-4684-5p, hsa-miR-4685-5p, hsa-miR-4698, hsa-miR-4699-3p, hsa-miR-4701-3p, hsa-miR-4707-5p, hsa-miR-4716-3p, hsa-miR-4717-5p, hsa-miR-4720-3p, hsa-miR-4721, hsa-miR-4722-5p, hsa-miR-4723-3p, hsa-miR-4725-3p, hsa-miR-4726-3p, hsa-miR-4726-5p,
hsa-miR-4728-5p, hsa-miR-4731-5p, hsa-miR-4733-3p, hsa-miR-4736, hsa-miR-4738-3p, hsa-miR-4739, hsa-miR-4743-5p, hsa-miR-4745-5p, hsa-miR-4746-3p, hsa-miR-4756-5p, hsa-miR-4759, hsa-miR-4762-3p, hsa-miR-4766-5p, hsa-miR-4767, hsa-miR-4768-3p, hsa-miR-4768-5p, hsa-miR-4772-3p, hsa-miR-4776-3p, hsa-miR-4786-5p, hsa-miR-4793-3p, hsa-miR-4798-3p, hsa-miR-484, hsa-miR-485-5p, hsa-miR-488-3p, hsa-miR-490-3p,
hsa-miR-497-5p, hsa-miR-498-5p, hsa-miR-5001-3p, hsa-miR-5003-3p, hsa-miR-500a-3p, hsa-miR-500a-5p, hsa-miR-500b-3p, hsa-miR-501-3p, hsa-miR-5010-5p, hsa-miR-5011-5p, hsa-miR-502-3p, hsa-miR-502-5p, hsa-miR-504-3p, hsa-miR-505-3p, hsa-miR-508-5p, hsa-miR-5089-5p, hsa-miR-509-3-5p, hsa-miR-509-5p, hsa-miR-512-3p, hsa-miR-513a-5p, hsa-miR-5186, hsa-miR-5189-5p, hsa-miR-5197-5p, hsa-miR-519a-3p, hsa-miR-519b-3p,
hsa-miR-519c-3p, hsa-miR-519d-3p, hsa-miR-520a-3p, hsa-miR-520b-3p, hsa-miR-520c-3p, hsa-miR-520d-3p, hsa-miR-520e-3p, hsa-miR-520g-3p, hsa-miR-520h, hsa-miR-526b-3p, hsa-miR-532-3p, hsa-miR-532-5p, hsa-miR-541-3p, hsa-miR-548aj-5p, hsa-miR-548av-5p, hsa-miR-548b-3p, hsa-miR-548c-3p, hsa-miR-548e-5p, hsa-miR-548f-5p, hsa-miR-548g-5p, hsa-miR-548k, hsa-miR-548n, hsa-miR-548x-5p, hsa-miR-551b-5p, hsa-miR-5571-5p,
hsa-miR-5581-5p, hsa-miR-5582-3p, hsa-miR-5586-5p, hsa-miR-5587-3p, hsa-miR-5588-3p, hsa-miR-5590-3p, hsa-miR-5590-5p, hsa-miR-5591-5p, hsa-miR-562, hsa-miR-5692a, hsa-miR-5693, hsa-miR-5697, hsa-miR-5703, hsa-miR-5704, hsa-miR-574-5p, hsa-miR-575, hsa-miR-576-3p, hsa-miR-577, hsa-miR-578, hsa-miR-583, hsa-miR-589-5p, hsa-miR-6077, hsa-miR-6086, hsa-miR-6089, hsa-miR-6090,
hsa-miR-612, hsa-miR-6124, hsa-miR-6127, hsa-miR-6129, hsa-miR-6130, hsa-miR-6133, hsa-miR-6134, hsa-miR-615-3p, hsa-miR-616-5p, hsa-miR-619-5p, hsa-miR-627-3p, hsa-miR-642a-3p, hsa-miR-642b-3p, hsa-miR-643, hsa-miR-649, hsa-miR-6499-3p, hsa-miR-650, hsa-miR-6500-5p, hsa-miR-6504-3p, hsa-miR-6506-5p, hsa-miR-6507-3p, hsa-miR-6511a-5p, hsa-miR-6511b-5p, hsa-miR-6512-3p, hsa-miR-6513-5p,
hsa-miR-6514-5p, hsa-miR-6516-5p, hsa-miR-654-3p, hsa-miR-654-5p, hsa-miR-655-5p, hsa-miR-657, hsa-miR-660-3p, hsa-miR-661, hsa-miR-665, hsa-miR-670-3p, hsa-miR-6715b-5p, hsa-miR-6720-5p, hsa-miR-6721-5p, hsa-miR-6726-5p, hsa-miR-6728-5p, hsa-miR-6735-3p, hsa-miR-6736-3p, hsa-miR-6736-5p, hsa-miR-6741-3p, hsa-miR-6742-3p, hsa-miR-6746-5p, hsa-miR-6747-5p, hsa-miR-6749-5p, hsa-miR-675-3p, hsa-miR-675-5p,
hsa-miR-6750-3p, hsa-miR-6751-5p, hsa-miR-6752-3p, hsa-miR-6752-5p, hsa-miR-6758-5p, hsa-miR-676-5p, hsa-miR-6763-3p, hsa-miR-6764-5p, hsa-miR-6769b-3p, hsa-miR-6771-3p, hsa-miR-6771-5p, hsa-miR-6774-5p, hsa-miR-6778-3p, hsa-miR-6778-5p, hsa-miR-6779-5p, hsa-miR-6780a-5p, hsa-miR-6780b-5p, hsa-miR-6783-3p, hsa-miR-6783-5p, hsa-miR-6785-5p, hsa-miR-6788-5p, hsa-miR-6791-3p, hsa-miR-6792-5p, hsa-miR-6794-5p, hsa-miR-6797-5p,
hsa-miR-6799-3p, hsa-miR-6799-5p, hsa-miR-6803-5p, hsa-miR-6807-3p, hsa-miR-6807-5p, hsa-miR-6808-5p, hsa-miR-6809-3p, hsa-miR-6809-5p, hsa-miR-6811-5p, hsa-miR-6815-3p, hsa-miR-6823-5p, hsa-miR-6827-5p, hsa-miR-6829-3p, hsa-miR-6830-5p, hsa-miR-6833-3p, hsa-miR-6833-5p, hsa-miR-6835-5p, hsa-miR-6836-3p, hsa-miR-6837-5p, hsa-miR-6838-5p, hsa-miR-6840-3p, hsa-miR-6842-5p, hsa-miR-6849-3p, hsa-miR-6851-5p, hsa-miR-6852-5p,
hsa-miR-6856-3p, hsa-miR-6856-5p, hsa-miR-6858-3p, hsa-miR-6860, hsa-miR-6864-3p, hsa-miR-6867-5p, hsa-miR-6873-5p, hsa-miR-6874-5p, hsa-miR-6876-5p, hsa-miR-6880-5p, hsa-miR-6882-3p, hsa-miR-6883-3p, hsa-miR-6883-5p, hsa-miR-6884-5p, hsa-miR-6886-3p, hsa-miR-6887-3p, hsa-miR-6888-5p, hsa-miR-6890-3p, hsa-miR-6893-5p, hsa-miR-6895-5p, hsa-miR-7-5p, hsa-miR-7106-5p, hsa-miR-7110-5p, hsa-miR-7111-3p, hsa-miR-7113-5p,
hsa-miR-7114-5p, hsa-miR-7151-3p, hsa-miR-7153-5p, hsa-miR-7155-3p, hsa-miR-7159-5p, hsa-miR-7160-5p, hsa-miR-744-5p, hsa-miR-760, hsa-miR-764, hsa-miR-766-3p, hsa-miR-766-5p, hsa-miR-769-3p, hsa-miR-769-5p, hsa-miR-7702, hsa-miR-7703, hsa-miR-7847-3p, hsa-miR-7976, hsa-miR-7977, hsa-miR-802, hsa-miR-8054, hsa-miR-8063, hsa-miR-8064, hsa-miR-8080, hsa-miR-8083, hsa-miR-8485,
hsa-miR-874-3p, hsa-miR-877-3p, hsa-miR-887-5p, hsa-miR-889-3p, hsa-miR-920, hsa-miR-92a-3p, hsa-miR-92b-3p, hsa-miR-93-3p, hsa-miR-93-5p, hsa-miR-938, hsa-miR-939-3p, hsa-miR-940, hsa-miR-944, hsa-miR-99a-5p
